Organism: Homo sapiens
Source: Enrichr library GeneSigDB
Set type: gene signatures transcribed from tables of published papers
Resource: https://pubmed.ncbi.nlm.nih.gov/22110038/

Genes (18):
ACTG2, CITED2, COL2A1, EGR1, FOS, JUNB, MT2A, MYBPC1, MYH1, MYH6, MYL11, MYL1_V2, NR4A1, PLA2G2A, TAGLN, TNNC2, TNNI2, ZFP36

Gene set: 14990357-Table2
Study: PMID:14990357
